Gene set: eye
Species: Homo sapiens
Database: Harmonizome dataset TISSUES Experimental Tissue Protein Expression Evidence Scores
Description: An organ of sight; especially: a nearly spherical hollow organ that is lined with a sensitive retina, is lodged in a bony orbit in the skull, is the vertebrate organ of sight, and is normally paired. (BRENDA Tissue and Enzyme Source Ontology, BTO_0000439)
Set type: tissue
Association: protein-tissue associations by integrating evidence from experimental studies
Measurement: association by data aggregation

Genes (1389):
LAMB1, RILPL1, C6orf136, DST, NRIP1, SYNE2, SPTBN4, PSMA8, GPI, MACF1, NHERF4, USF2, NCF1, DPEP1, CROCC, SUPT6H, AHNAK, NOSTRIN, CALM2, RPL12, ENO1, RPL18A, XRCC6, FTL, TUBA1B,
TUBA1A, ALDH3A1, EEF1A1, DCN, RFPL4A, YBX1, HNRNPA1, TPI1, GLUL, LYZ, RPL7A, RPSA2, PPIA, TF, CRYBA2, CRYBA1, CRYBA4, SNRNP200, HLA-DQA1, ENO2, COL1A2, PCBP4, SERPINA3, RPS24, RPS20,
TMSB4X, CLEC4F, PGK1, HNRNPC, HSPG2, OAZ1, EEF1G, EEF1D, RPL8, RPL9, RPL6, RPL4, RPL5, RPL3, LCN1, NOP53, CLTCL1, CRYBB2, CRYBB1, RACK1, FTH1, FLNA, TUBB, DNAH10, PSAP,
APP, IGFBP5, H3-3B, ATP5F1A, SPTBN1, CRABP2, APOD, APBA2, ATP5F1B, KRT12, KRT19, KRT18, HSPB1, HDLBP, PRPF8, NAP1L1, PTGDS, DDX1, ACTB, UBB, UBC, PKM, NONO, AFG3L2, TKT,
CCNI, GSTP1, TTC32, EIF3L, SAE1, ANXA2, GNB3, COPB2, OTX2, SPARC, CIRBP, PRDX1, R3HDM4, RHOA, TPR, EXOC5, ANK2, MYL6, CRYAA, AIPL1, RASSF2, CMTR1, BFSP1, RHO, GNAS,
CRYGS, EIF1, RPS3A, OPRPN, HMGN2, CRX, SERPINF1, GAPDH, GNAT1, RPL30, ATF4, RPL23A, BSG, TGFBI, PLEKHB1, CCT3, CCT7, PGAM1, HMGA1, RPL13A, RPLP1, RPLP0, SQSTM1, SLC25A3, RTN4,
CLU, ACTG1, NPM1, IMPDH2, PROKR1, RPL41, PDE6G, BCAR1, CRYAB, LDHA, LDHB, CFL1, NDRG1, USH1C, CLTC, RPS11, RPS10, RPS17, RPS14, RPS18, EIF4A1, VIM, AP2M1, AGL, COL1A1,
ARF1, CKB, HSP90AB1, MIR1244-1, RPL15, RPL17, RPL10, RPL11, RPL13, RPL18, LCTL, MYH14, MC1R, C1QL3, PRR4, GSN, PABPC1, LTF, HSP90AA1, HSPA8, SAG, RPS4X, SLC25A6, RPS7, RPS6,
RPS5, RPS3, RPS2, RPS9, RPS8, RPSA, RPL21, COL3A1, ADD1, STMN1, AHNAK2, ACTA2, RCVRN, PEA15, TPT1, MYH9, APLP2, GPX3, EIF4H, RPL10A, ALDOA, FBL, CALM3, TAGLN, SEC61A1,
DDIT4, BTG1, PSMB4, MTCH1, ODC1, GHITM, MAP1B, ILF3, LAMB2, MGP, NUCKS1, XRCC5, BHMT, OPTC, HLA-B, GDI2, GDI1, CLUL1, RAPGEF6, SLC25A37, SLC25A39, ANAPC5, EEF1A2, CALR, CCNI2,
TLE5, YBX3, NCOA1, HSPD1, CTSB, CTSD, UBA1, NACA, CHCHD2, CNBP, YWHAQ, YWHAB, YWHAE, MXRA7, RAN, IFNB1, MAP4, GLO1, LACRT, WBP2, COL6A2, MORF4, NFKB1, RPL37A, TAS2R20,
COMT, AKR1B1, SOD1, FOXRED2, RPS25, RPS23, TMBIM6, PEBP1, CBX5, PFKP, SSR2, OS9, HNRNPU, HNRNPK, FASN, HNRNPF, CD59, GTF3C5, EEA1, EWSR1, SCD, RPL7, IGHG1, ITM2B, PHGDH,
PTGES3, NRL, TPGS2, CDHR1, HSPA1A, LAPTM4A, LAPTM4B, MTHFD2, PRKCSH, PSMD2, SRCAP, GRINA, B2M, IGFBP7, IGFBP4, TXNIP, BRD3, MFGE8, H3-3A, MYF5, MYF6, MYOD1, LMNA, FRZB, KRT5,
PHC2, H2AZ1, BAIAP2, PITPNA, NHERF1, NGFR, FUS, IGHV1-69, KPNA2, PEDS1, KARS1, TMEM59, TRIM28, BAG6, MYL12A, TBCD, AHCY, TIMP3, TIMP2, DDX5, HLA-C, FADS1, ROM1, DDX39B, SHMT2,
LTAP1, ATP6V0C, PARP1, EIF3C, PTBP1, TICAM2, LY6G5B, AKAP8L, FOXO3, EIF3CL, UBR4, HMGB1, TGM2, EIF3H, EIF3E, EIF3F, THY1, ANGPTL7, PFN1, DDX51, GNB1, UCHL1, RAB7A, HNRNPUL1, ARL4D,
KIF1A, NEUROD1, EEF1B2, MSL1, PRDX6, RBP3, RPL31, COTL1, PHB1, P4HB, C12orf43, ABCA4, MYL9, MYLK, ASS1, ATP2A2, ATP1A3, ATP1A1, HMG20B, DPYSL3, VCL, VCP, LGALS1, CHD4, CAP1,
TTC3, REPIN1, BFSP2, FN1, CDKN1A, PMEL, MAGED2, HMGN1, CD63, EVL, GANAB, SPP1, CA12, CD74, NQO1, TPM3, TPM1, CCT6A, SLC3A2, FSCN1, EIF4G2, EIF4G1, TACC2, RPL38, RPL32,
GSG1, TSC22D1, COXFA4, EIF6, HAUS1, MARCKSL1, ARHGEF12, RBM4, RBMX, YWHAZ, SLC20A1, CCT8, CCT4, CCT5, RPL27A, KHSRP, LRPPRC, FDPS, DRAP1, PRL, TYRP1, RPLP2, PAX6, CRMP1, CCN2,
HADHA, PHB2, MATR3, MCM7, SCARB2, MDH1, SRP14, CAPNS1, KPNB1, RTN3, HUWE1, MLXIP, CELF1, DDB1, H1-10, RPS15A, QARS, IFITM3, SERP1, AKAP12, YARS1, PDE6B, PDE6A, CD99, TRAP1,
COL4A2, COX4I1, UQCRC2, SRSF5, SRSF3, GUK1, GUCA1A, SMPDL3A, SNRPN, SNRPB, E2F3, RLBP1, PYCR1, ATP6AP1, GNAI2, RPS16, RPS15, EIF4A2, TLE1, LTBP3, RAB11B, DHCR24, PARK7, CCNG1, CSDE1,
SMARCA4, SMARCA5, PA2G4, POLR2E, SUMO2, CXCL14, STXBP1, RPL14, RPL19, SAT1, MYH11, PPP2R1A, PGD, MIF, CAPRIN1, A2M, FAU, PCBP2, PCBP1, TLCD3B, MYOC, MYOG, MYO6, STK25, CLSTN1,
SERBP1, PPM1G, CP, DDX17, COPE, BEST1, CDC42BPB, RPS27A, NDUFV1, UNC119, SERPING1, HNRNPDL, TTR, RPN2, SLC25A5, VDAC2, RPL29, RPL28, RPL27, RPL26, RPL23, RPL22, NEURL1, SF3B2, GOT2,
DUSP1, MGAT4B, CD300LF, PRRC2A, FKBP8, GPX4, SPTAN1, LRRC75A, EIF4B, USP1, ALDOC, CRTAP, NR1D1, ERGIC3, CALM1, DLGAP4, DDIT3, ATP5F1C, NPC2, BTG2, GGA2, PSMB7, PSMB5, FOXN3, PHAX,
SLC17A7, NBL1, MCL1, FKBP1A, RPL17P9, MAP1A, EPB41L2, PCNP, ILF2, PPT1, SAMD4B, TIMP1, HES1, SERPINB6, KLHDC3, HLA-A, CRABP1, ACTN1, BEX3, ACTN4, EZR, RAB6B, SPART, SERF2, ADGRL1,
TRMT112, WIF1, KLHL17, TPD52L2, TUBA1C, SSRP1, PSMD13, ZFHX3, TRIM8, PFN2, PPA1, NUP62, NFYC, DPH1, DCC, DCT, HSPA4L, RGS5, RGS2, CD24, NKIRAS2, BCL2L13, ISYNA1, LHX2, SLC38A2,
STIP1, ERH, UBA52, HNRNPA3, CTSK, CTSF, UBA2, IP6K2, ACOT13, USP11, RHBDD2, ZNF516, NUDC, STRAP, SIGLEC14, BASP1, SLC23A2, PLD3, PPIB, CAMSAP1, RBM23, ARL3, SLC4A2, DCTN2, DCTN1,
RPS4Y1, MXRA8, TRAK1, HNRNPR, C1QBP, GOLGB1, HERC2, MAPT, HK2, HK3, AARS1, XBP1, KDM2A, TRAPPC1, TUG1, RSF1, HDGF, FDFT1, IGF2, NCAPH2, DYNLL1, GPS1, CARHSP1, SFRP2, TP53I11,
COL6A1, WBP1, DDX24, HSPBP1, MAPK1IP1L, DSP, TRPC4AP, AP2B1, FOS, UPF1, MAPK3, MAPK1, ANP32B, ANP32A, NASP, AUP1, LIMCH1, RPS27, RPS28, RPS29, CHMP1A, NBAS, CGB7, UBE2G2, APBB1,
WDR6, WDR1, COX6A1, NREP, PRMT2, CBX7, CBX3, CBX1, ZNF875, PFKM, PFKL, OXA1L, CHURC1, MBP, CKAP4, TMEM50A, TMED4, TMED2, TMED9, HNRNPM, TADA3, HKDC1, CTBP1, GAR1, GART,
GARS1, OTUB1, DCAF7, SCRN1, OAZ2, FEN1, ACO2, TMEM69, ITM2C, CAMK2G, WDR45, MKRN1, ACO1, KLF6, RTBDN, EPRS1, PCP4, DHX15, GET4, CRTAC1, MAT2A, ARR3, FHL1, PIH1D1, S100A10,
BSCL2, SV2B, MT2A, PSMD4, PSMD1, PSMD3, DKK3, YEATS2, HDAC5, PI4KAP2, CTNNA1, CTNNA2, CTNNA3, ATIC, SYNM, RSL1D1, POLE3, COL18A1, NMT1, PTTG1IP, UBE2L3, PREX1, DHX9, LRPAP1, KERA,
IGFBP3, AP2A1, AP2A2, RRP7A, BRD2, SRRM1, OGDH, GTF2F1, H3-5, CUX1, CSNK1A1, BIN1, MARCKS, KRT8, TFAP2A, TFAP2B, CHMP2B, H2AX, MACROH2A1, YTHDF2, UBE2D3, LGALS3BP, DHPS, ECE1, ACADVL,
LMNB2, LMNB1, HS3ST1, ATP5PO, CPE, TM9SF3, ARIH2, ALDH1L1, RORA, HSPB8, ACLY, MGST3, VAPA, ACTR1B, ACTR1A, PRPF6, PIP4K2B, PMEPA1, TMSB10, AGRN, PPDPF, ZNF385A, ATXN10, MYL12B, NAP1L6P,
CANX, USO1, AK2, TULP1, SKP1, USP22, ARHGEF9, SLC7A5, IPO5, FADS2, RAD21, FUT8, SF1, PAFAH1B1, NOP56, MGAT1, UBAP2L, JUN, NPAS2, FSTL1, AKR1A1, SEZ6L2, DAZAP2, UBIAD1, URGCP,
OGA, ATP6V0B, COL5A1, EIF3D, EIF3G, CD81, ARL6IP5, ARL6IP4, ARL6IP1, SEC31A, PRKAR1A, NIPSNAP1, FAM182B, VOPP1, MYCN, NDFIP1, UQCRH, BTF3, GPNMB, PSMA7, AGPAT3, AGPAT1, SDHA, CAPZB, TOMM7,
HMGB2, EIF3I, EIF3A, EIF3B, RALY, CHCHD2P9, DNAJB1, DNAJB6, GRSF1, PPP1R3F, INPP5K, TMSB15A, ANXA5, ANXA6, PYGB, PMS2, RPL35A, GCN1, BCAP31, VPS35, PXN, TARDBP, DNAH8, GNB2, BPTF,
FLNB, FLNC, NPEPPS, EFEMP1, APLP1, HNRNPH1, HNRNPH3, PAIP2, SGIP1, PRCC, ZNF395, CLECL1, NSFL1C, SNX17, CTDSP2, NEFL, EIF4EBP2, SPINT4, HAX1, IQSEC1, TCF4, PRDX5, PRDX2, CSNK2B, ALDH1A1,
SMARCB1, SELENOH, RHOC, HIGD1A, ESD, PABPN1, POLR1D, MICB, ENG, SET, SUGP2, TMED10, SETD5, IGHA1, WAC, RBFOX2, TLN1, PITRM1, RNASE1, SDC3, SNRNP70, RPL37, NUMA1, IDH3B, FLOT1,
ANKH, SSH1, DHX30, CABIN1, RPP25, BOLA2, NDUFB8, NDUFB4, RBM39, RBM38, TP53INP2, UGGT1, GABARAP, MANF, HIC1, CIZ1, RAD50, ILRUN, RNF31, SPTB, YME1L1, GORASP2, SURF4, ATP5MC2, PSMF1,
SYNGR1, GRN, RNF114, DPYSL2, MLF2, LARP4B, RAC1, CLCN7, DNAJA1, ZFAND5, HSP90B1, HLA-DRB1, STOML2, DAXX, PLEKHM2, GDE1, NAPB, NAPA, LARP1, CDKN1C, S100A4, TCFL5, COPZ1, RUVBL1, RUVBL2,
PHEX, LUM, ENSA, KIF23, TFRC, MAGED1, SGTA, TRIM41, MTHFR, PDE4DIP, DDOST, EFTUD2, PLP1, MCC, NISCH, CPB2, PKN1, CSNK1D, SREBF2, SREBF1, WSB1, RGPD4, SPNS1, RAB23, SHISA5,
TPM2, FBXW7, ETFB, PERP, CAMK1D, VARS1, MGARP, TDRD7, CD151, ADRM1, RPL39, RPL34, RPL35, ATF5, PLPP3, SDF4, SARS1, HERPUD1, TRA2B, TSC22D3, IARS1, POSTN, NDUFA5, EIF5, ANKRD10,
KRTAP4-12, CSE1L, RBM6, CAD, HEXA, FBLN1, VAMP2, VAMP8, LIM2, FBXO7, FLII, NPRL3, PLXNB2, MFAP4, SNAP25, CCT2, ASPH, WNK1, ATN1, ACIN1, ATP1B2, SELENOW, MLEC, EML6, APEX1,
STAU1, PNISR, AP3D1, GFAP, FAM215A, NUDT5, LARS1, EPHX1, PEX19, CALN1, MATK, NUP210L, HADHB, PSMC2, PSMC3, PSMC5, NME8, ATG13, MCM5, MCM2, RNF167, NF1, AZGP1, DYNC1H1, PZP,
LAMC1, MTSS2, MDH2, AKT1, AKT3, C4A, PDLIM7, PDLIM1, BACE1, ATXN7L3, RAB1A, TMEM248, TMEM245, SON, NECTIN2, PDIA6, PDIA4, PDIA3, PDIA2, CXXC5, PGAM4, PRELP, TXNDC5, PRMT1, GCDH,
FLYWCH1, JUND, CELF2, EPAS1, INPPL1, LMAN2, PRPF31, SNORA29, ZNF207, IDH2, CUTA, RNH1, ARFGAP2, PAICS, AKAP13, TERF2IP, ZNF503, IMMT, SLC6A8, MAPRE1, NR1H2, ENAH, SEPTIN9, SEPTIN8, SEPTIN7,
SEPTIN2, ALDH7A1, KDELR1, ST13, CSRP1, ATP6V1A, ALB, NFE2L1, PTMS, RAD23A, RNF10, ATP6V0E1, SIX3, UQCRC1, RETSAT, KHDRBS1, GJA1, TMEM14C, SMOC2, TUFM, PSMA6, NDRG2, NDRG4, SRSF2, CISD3,
SF3B3, EIF2AK1, PUF60, SAP18, PTOV1, DNAJC5, RNF157, CDK5RAP3, BAD, ATP6V1B2, NUCLEOLIN, GUCA1B, ARHGDIA, RPL36A, VPS4A, SZRD1, NDUFS2, NDUFS4, NDUFS5, NDUFS8, CLTA, PCOLCE, RS1, EEF2, LIPG,
GAGE2E, COX7A2, RBBP7, RBBP4, CAPN10, COX7C, MPRIP, SYNJ1, SYNJ2, LRFN4, TMEM98, RPS13, RPS12, RPS19, PTPRF, PTPRA, MAP1LC3B, MBD1, SLC25A12, RAB11A, MRFAP1, IRF7, ZBTB17, DAP, LRP10,
BBS1, MEG3, MAZ, ERI3, ARF3, CD44, CUL3, MRPL9, MAPKAP1, APMAP, TMSB4XP8, SLF2, PTP4A2, POLR2A, ANKHD1, WASHC1, SGK1, RERE, PRKCA, MORF4L2, OXR1, CENPB, UBXN6, UBXN1, SMCHD1,
BAZ2A, MYH10, MIP, ADAR, SF3A1, RANBP6, TMEM9, SLC9A2, HNRNPA2B1, C19orf48P, MARS1, SPARCL1, SLC12A5, NELFCD, LENG8, ATP5PB, GABARAPL1, GABARAPL2, PSME3, TAGLN2, GSS, ATP2B4, CPAMD8, RRBP1, SH2B1,
NLK, ST3GAL3, BCKDHA, TMEM178A, RBM42, C3, CS, AP3B1, AP3B2, PPP1CB, PPP1CC, PPP1CA, SRP9, ZYX, NUCB1, SOCS2, ABHD12, NGRN, ITPR2, ITPR1, PGRMC1, HSBP1, MGLL, MSH6, COPA,
SFPQ, NPIPB3, LGSN, COX8A, FOXK2, TNPO1, PCDHGC3, SRGAP2, SMC3, CNTN1, TXNRD1, FAM107A, KIFAP3, CST3, CYCS, DDX3X, GPX1, CBS, RTL8C, GPM6A, GPM6B, CCND1, FH, LAMA5, TRIOBP,
DYNLRB1, ABR, MAGI1, IMPG2, OCLN, CYC1, TSPAN3, TSPAN7, DSTN, NNAT, PDCD6IP, HSPA5, HSPA9, DAP3, RPN1, PAPOLA, SLC25A1, IARS2, USP48, VDAC3, VDAC1, RPL24, TPP2, ANO2, GTF2I,
SLC1A5, SLC1A3, SLC2A1, SF3B5, SF3B1, MCRIP2, ADD3, ADD2, IK, SCAND2P, STMN2, TECR, UFL1, TMEM106C, CNP, SUMO3, HTRA1, BZW1, CADM1, CAPN1, TBC1D3P2, RAX2, FKBP4, SNU13, AK5,
TUBGCP2, YIPF3, SDR39U1, SND1, USP7, BLCAP, MYO5B, COA8, SNHG32, ATRN, NFIC, SELENOK, GNGT1, CAVIN1
